L3MBTL1 (L3MBTL histone methyl-lysine binding protein 1)
Homo sapiens, ChEA3 tissue library, upper GI

Content: genes co-expressed with the factor in samples of this tissue

Co-expressed genes (300):
PAAF1 LMLN ANKRD30BP2 CATSPER2 ASRGL1 ARMH4 BDNF AC129778.2 AMD1P3 TMEM26 PON1 RP11-315D16.2 RP11-758I14.3 CT62 AKNA CDC123 RP11-55K22.2 TRIM60P16 TIMM10 RP11-17M15.2 SMCO4 LINC01347 RPL23AP77 RHEX CTXN2
TMEM17 MYOM3 NALCN FBXO24 LRRC75A FXYD2 RP11-176H8.1 PPCDC UCP3 SLC71A3P NPHS1 AL513412.1 ZNF891 LINC00674 RPL23AP52 DNAL1 CGA IL10 ARL9 MKRN3 TTC6 H3C6 SLC17A4 RP5-1056L3.3 PRAMEF17
CTD-2554C21.2 RPS4XP7 ZNRF2P2 PRIM2 ZNF267 AC111200.2 DNM1P51 DMAC1 ZNF442 PPY ARMC10 RP11-119F7.3 OLA1P3 EXOC1 ZNF519 TMEM132B ACOT11 SYT16 OR7E12P ALDH3B1 RPL21P112 LINC00680 SERTM1 RBM12B RP13-492C18.2
RPS24P17 RP11-266K4.1 CHKA POLR1HASP CCDC144A RBM8B MTRF1LP1 RRN3P3 FRG2 MYOZ3 NPM1P25 ZNF234 NDN TUBGCP4 RP1-146I3.1 C4BPA ANKRD6 RP11-348H3.2 ZNF516 ZNF383 CHCHD2P3 NPIPB6 CDIPTOSP UGT2B4 RPL6P8
TUBBP9 ZNF37BP ZNF773 TARS2 CHFR EIF4A1P9 USP9YP21 RP1-140K8.2 RP3-468K18.5 APCS AKTIP LDHC CTB-161M19.2 LCORL RAET1E CLEC2B ABCG4 MPV17L OSGEPL1 RPL18AP16 RP11-382B18.5 RP11-643G16.4 MTARC2 RP11-496H1.1 RP11-113D6.10
RPL5P7 ENPP7P1 HTN1 HAL IDSP1 NBPF11 SUGT1 VMA12 PHKG1 CD27 GDF10 RP11-1212A22.4 R3HDM2 AAMDC USP45 ATP2A1 MLIP RP11-465I4.3 RP4-777O23.3 GJC3 RAMAC ACSM5P1 RP11-307I14.2 TDH SPNS1
CERS6 SLC25A36 SLC22A12 SLC44A3-AS1 PAPLN PSPC1P1 RP4-614O4.11 TRIOBP AC097374.2 CH17-5A7.1 RP11-184J23.2 ZNF518A HSD17B11 FGF11 DNMT3L XX-FW81066F1.2 MTND1P15 MYH2 PDE4DIPP4 GOLGA8M MOGAT3 RPL18P11 RP11-1029F8.1 TSLP GPR55
ADGRV1 RP11-124L9.2 IFNAR2 BMS1P2 PTP4A3 TMEM167B HLA-DQB2 CWC15 TTC31 KRT23 SSUH2 KIAA1549L BCAS2P2 TPTEP1 BPI FAM238A HMGN1P10 GAGE10 ABCA9 CTD-2311M21.2 PIH1D2 RPL23AP3 SEC23IP MS4A14 ZNF816-ZNF321P
EZH1 RP11-605P22.1 SCN3A ABHD11 BMS1P7 RP11-451G4.2 RP3-449O17.1 CA3 ALKBH6 SCML1 GS1-600G8.4 RP11-265D19.6 SLC22A31 ZNF512 RP11-402G3.3 VXN MTMR7 ADAMTS7P4 ARMCX4 SYCP2 GPR162 CHRNB2 OR2C3 IGKV3OR2-268 AL365273.1
RP11-104G3.2 SLC37A4 SHISAL2A ABCB9 ARMCX3 CRELD1 GLIS2 LY6L UOX ZBTB35 C3orf85 MRPL23 RP11-366M4.17 UHRF2P1 CCDC179 PRAC2 SFTA3 GS1-124K5.8 EMC9 WDR73 CTC-312O10.2 CLK1 RPSAP65 ANG C1QTNF2
UMOD RBBP4P2 RP11-54D18.4 TRAPPC2L RPL23AP11 RP11-392E22.9 DEFB109D CYP2G1P ANTXRL HNRNPA1L3 RP11-686G8.1 C1RL RPS2P55 MAGEB17 RAD9B IDS OR10AB1P UBE2L2 RP11-440I14.4 OR6F1 CEACAM20 AF001550.9 C1orf146 OR7E28P PRSS51
ZNF470 KRTAP5-2 CTD-2313N18.7 PLAT RP13-210D15.4 RP11-96A1.4 BP-2189O9.2 AC003958.1 KRT41P OOSP1 TTN RP11-204M4.2 RP11-132M7.2 NBPF5P SATB1 FOXG1 ZNF385C OFD1 RP1-20N18.10 NIPA2P1 TRGV1 AC114737.3 DPPA2P4 RP11-15B17.2 CTD-2285G11.1
